Organism: Drosophila melanogaster
Source: Gene Ontology annotations
Aspect: biological process
Evidence codes: IBA biological aspect of ancestor

Genes annotated directly (1):
- NTPase (NTPase): involved in, IBA

GO term: UDP catabolic process
The chemical reactions and pathways resulting in the breakdown of UDP, uridine (5'-)diphosphate.
Identifier: GO:0006256
Synonyms: UDP breakdown; UDP catabolism; UDP degradation
Parent terms: is a pyrimidine ribonucleoside diphosphate catabolic process; is a pyrimidine ribonucleotide catabolic process; is a UDP metabolic process
